Organism: Mus musculus
Source: Enrichr library CellMarker 2024
Set type: marker genes of a cell type
Resource: http://bio-bigdata.hrbmu.edu.cn/CellMarker/

Genes (14):
- Prap1 (proline-rich acidic protein 1)
- Aldob (aldolase B, fructose-bisphosphate)
- Fabp1 (fatty acid binding protein 1, liver)
- Gsta1 (glutathione S-transferase, alpha 1 (Ya))
- Apoc3 (apolipoprotein C-III)
- Fabp2 (fatty acid binding protein 2, intestinal)
- Chgb (chromogranin B)
- Apoa4 (apolipoprotein A-IV)
- Zc3h12a (zinc finger CCCH type containing 12A)
- Reg4 (regenerating islet-derived family, member 4)
- Gapdh (glyceraldehyde-3-phosphate dehydrogenase)
- Apoa1 (apolipoprotein A-I)
- Fth1 (ferritin heavy polypeptide 1)
- Rps2 (ribosomal protein S2)

Gene list: Enterocyte Intestinal Crypt Mouse
